nucleoside triphosphate biosynthetic process
Bos taurus, Gene Ontology annotations

The chemical reactions and pathways resulting in the formation of a nucleoside triphosphate, a compound consisting of a nucleobase linked to a deoxyribose or ribose sugar esterified with triphosphate on the sugar.

Identifier: GO:0009142
Synonyms: nucleoside triphosphate anabolism; nucleoside triphosphate biosynthesis; nucleoside triphosphate formation; nucleoside triphosphate synthesis
Parent terms: is a biosynthetic process; is a nucleoside triphosphate metabolic process
Child terms with annotated genes: GTP biosynthetic process (10); UTP biosynthetic process (8); CTP biosynthetic process (14); ATP biosynthetic process (29); ITP biosynthetic process (2)
Aspect: biological process
Evidence codes: IBA biological aspect of ancestor; IEA electronic annotation; ISS sequence or structural similarity

Genes annotated directly (6):
- AK1 (adenylate kinase 1): involved in, IEA
- AK3 (adenylate kinase 3): involved in, IBA
- AK4 (adenylate kinase 4): involved in, IBA
- NME1 (non-metastatic cells 1, protein (NM23A) expressed in): involved in, IBA; IEA
- NME2 (NME/NM23 nucleoside diphosphate kinase 2): involved in, ISS; IBA; IEA
- NME4 (NME/NM23 nucleoside diphosphate kinase 4): involved in, IBA

Further genes annotated to more specific terms (42):
- A0A3Q1M7G3
- A0AAA9S5Y6
- A0ABI0NZB8
- ATP5F1A (ATP synthase F1 subunit alpha)
- ATP5F1B (ATP synthase F1 subunit beta)
- ATP5F1C (ATP synthase F1 subunit gamma)
- ATP5F1D (ATP synthase F1 subunit delta)
- ATP5F1E (ATP synthase F1 subunit epsilon)
- ATP5MC1 (ATP synthase membrane subunit c locus 1)
- ATP5MC2 (ATP synthase membrane subunit c locus 2)
- ATP5MC3 (ATP synthase membrane subunit c locus 3)
- ATP5ME (ATP synthase membrane subunit e)
- ATP5MF (ATP synthase membrane subunit f)
- ATP5MG (ATP synthase membrane subunit g)
- ATP5PB (ATP synthase peripheral stalk-membrane subunit b)
- ATP5PD (ATP synthase peripheral stalk subunit d)
- ATP5PF (ATP synthase peripheral stalk subunit F6)
- ATP5PO (ATP synthase peripheral stalk subunit OSCP)
- ATP6 (ATP synthase F0 subunit 6)
- ATP8 (ATP synthase F0 subunit 8)
- COX11 (cytochrome c oxidase copper chaperone COX11)
- CTPS1 (CTP synthase 1)
- CTPS2 (CTP synthase 2)
- DHODH (dihydroorotate dehydrogenase (quinone))
- IMPDH1 (inosine monophosphate dehydrogenase 1)
- IMPDH2 (inosine monophosphate dehydrogenase 2)
- LOC101906916 (ATP synthase F(0) complex subunit C2, mitochondrial-like)
- LOC132343201 (ATP synthase subunit f, mitochondrial)
- LOC132345003 (ATP synthase subunit epsilon, mitochondrial-like)
- LOC132345191 (ATP synthase subunit e, mitochondrial-like)
- LOC788745 (ATP synthase F(0) complex subunit B1, mitochondrial-like)
- NME3 (NME/NM23 nucleoside diphosphate kinase 3)
- NME5 (NME/NM23 family member 5)
- NME6 (NME/NM23 nucleoside diphosphate kinase 6)
- NME7 (NME/NM23 family member 7)
- NME9 (NME/NM23 family member 9)
- NUDT2 (nudix hydrolase 2)
- SLC25A13 (solute carrier family 25 member 13)
- TGFB1 (transforming growth factor beta 1)
- UCK1 (uridine-cytidine kinase 1)
- UCK2 (uridine-cytidine kinase 2)
- UCKL1 (uridine-cytidine kinase 1 like 1)
